# Regulation of Androgen receptor activity

Organism: Homo sapiens
Source: Harmonizome dataset PID Pathways
Set type: pathway
Association: protein-pathway associations from curated pathways
Measurement: association by literature curation

Any process that modulates the frequency, rate or extent of androgen receptor activity. (Gene Ontology, GO_2000823)

Genes (52):
- APPBP2 (amyloid beta precursor protein binding protein 2)
- AR (androgen receptor)
- CARM1 (coactivator associated arginine methyltransferase 1)
- CEBPA (CCAAT enhancer binding protein alpha)
- CREBBP (CREB binding lysine acetyltransferase)
- DNAJA1 (DnaJ heat shock protein family (Hsp40) member A1)
- EGR1 (early growth response 1)
- EHMT2 (euchromatic histone lysine methyltransferase 2)
- EP300 (EP300 lysine acetyltransferase)
- FOXO1 (forkhead box O1)
- GATA2 (GATA binding protein 2)
- GSK3B (glycogen synthase kinase 3 beta)
- HDAC1 (histone deacetylase 1)
- HDAC7 (histone deacetylase 7)
- HOXB13 (homeobox B13)
- HSP90AA1 (heat shock protein 90 alpha family class A member 1)
- JUN (Jun proto-oncogene, AP-1 transcription factor subunit)
- KAT2B (lysine acetyltransferase 2B)
- KAT5 (lysine acetyltransferase 5)
- KAT7 (lysine acetyltransferase 7)
- KLK2 (kallikrein related peptidase 2)
- KLK3 (kallikrein related peptidase 3)
- MAP2K4 (mitogen-activated protein kinase kinase 4)
- MAP2K6 (mitogen-activated protein kinase kinase 6)
- MAPK14 (mitogen-activated protein kinase 14)
- MAPK8 (mitogen-activated protein kinase 8)
- MDM2 (MDM2 proto-oncogene)
- NCOA1 (nuclear receptor coactivator 1)
- NCOA2 (nuclear receptor coactivator 2)
- NR0B1 (nuclear receptor subfamily 0 group B member 1)
- NR2C1 (nuclear receptor subfamily 2 group C member 1)
- NR2C2 (nuclear receptor subfamily 2 group C member 2)
- NR3C1 (nuclear receptor subfamily 3 group C member 1)
- PDE9A (phosphodiesterase 9A)
- PKN1 (protein kinase N1)
- POU2F1 (POU class 2 homeobox 1)
- RACK1 (receptor for activated C kinase 1)
- RCHY1 (ring finger and CHY zinc finger domain containing 1)
- REL (REL proto-oncogene, NF-kB subunit)
- RXRA (retinoid X receptor alpha)
- RXRG (retinoid X receptor gamma)
- SENP1 (SUMO specific peptidase 1)
- SIRT1 (sirtuin 1)
- SMARCA2 (SWI/SNF related BAF chromatin remodeling complex subunit ATPase 2)
- SMARCC1 (SWI/SNF related BAF chromatin remodeling complex subunit C1)
- SMARCE1 (SWI/SNF related BAF chromatin remodeling complex subunit E1)
- SPDEF (SAM pointed domain containing ETS transcription factor)
- SRC (SRC proto-oncogene, non-receptor tyrosine kinase)
- SRY (sex determining region Y)
- TMPRSS2 (transmembrane serine protease 2)
- TRIM24 (tripartite motif containing 24)
- ZMIZ2 (zinc finger MIZ-type containing 2)

Link: http://public.ndexbio.org/#/network/094a8cb0-6195-11e5-8ac5-06603eb7f303
